Organism: Homo sapiens
Source: ChEA3 tissue library, urinary
Content: genes co-expressed with the factor in samples of this tissue

Co-expressed genes (300):
ZNF644, CENPC, HYCC2, TTC21B, ZNF721, ZBTB35, CREB1, GIGYF2, RO60, CEP135, AFG2A, PHF20L1, RP11-33B1.1, ZNF148, ZNF678, OSGEPL1, RIF1, EVI5, CCDC18, METTL15, TUT4, CTDSPL2, ZNF197, ATAD2B, PPP4R2,
STXBP4, TPR, U2SURP, CCDC66, FUBP1, TRMT13, DNAH14, DHX57, DNAJB14, ANKRD36B, SMARCAD1, SENP7, MIER1, ZRANB3, N4BP2, ARMC8, CACNB4, LARP1B, FAM204A, TMF1, AC159540.14, MYSM1, ERCC6L2, APPL1, CSRNP3,
TRNT1, ZNF573, ZGRF1, ANKRD36C, SRBD1, CEP152, ZRANB2, SPAST, GCFC2, ANKRD36, CEP295, ERCC8, POLK, DHX36, AASDH, PTPN4, MCPH1, PIAS2, RANBP2, EDRF1, SHPRH, PCDH9, NSUN3, GSTCD, HNRNPU,
PMS1, RPGRIP1L, ZNF654, CEP83, CRBN, ALG10B, MTHFD2L, NOTCH2NLA, CEP97, USP37, ATF2, DCUN1D1, CCDC39, DENND6A, RP11-646I6.3, PIKFYVE, PRR4, G2E3, METTL14, RP11-486G15.1, MGA, RGPD8, ANGEL2, CEP350, TTC5,
ZNF546, RRN3P1, MBD5, CCNT2, GTF2H2C, SMG1P2, ZFYVE16, ZNF529, SMC6, ARHGEF26, ZZZ3, MAB21L2, LRP1B, SCYL3, TSLIG2, RP11-18B3.2, GTF3C3, MIER3, TSGA10, KCNJ13, RSBN1, SMIM8, GPATCH2L, CHD1, ARL5A,
ZMYM4, ATR, CEP162, INO80D, SMC5, RNF2, PFN1P2, LRP2BP, ZFP30, MAGI3, TASOR, ZMYM1, PHF3, TTC14, MIA3, MYNN, ALMS1, TAOK1, ROCK2, ZNF260, CLOCK, PBRM1, ZNF555, PGGT1B, THAP9,
ZBED6, SHQ1, GDAP2, ODR4, GCC2, CLHC1, PRPF39, BIRC6, PRPF40A, SUGT1P2, CDC14A, NBPF9, ZNF35, TAS2R64P, ORC2, ZNF451, SYDE2, RGPD6, SCAPER, MAP3K2, MTERF1, PTBP2, EGFEM1P, HACE1, RP11-641C17.3,
MCM9, MTF2, ZMYM6, KANSL1L, SPICE1, RP11-504P24.3, NPAT, LIN54, REST, THADA, PHB1P12, CNTLN, TOGARAM1, PAPOLG, TAF1A, RAB11FIP2, AC005042.2, ZC3H6, DUSP19, REV3L, DNAJC27, ATM, ZYG11B, HAUS3, ICE2,
CUL5, TIAM2, ETNK1, PLEKHA3, RPSAP21, CDC73, ZNF660, RP5-1065J22.4, UBE3D, DZIP3, KIF27, S100PBP, SREK1, RICTOR, CEP57L1, PEX1, SENP6, ASB14, ZNF141, GEN1, RP11-608O8.2, ZBTB37, RBMXL1, ZNF594, CEP290,
RP11-815J4.6, SLC25A36, PLCH1, CDC40, CLASP2, BARD1, SUGT1, ZNF326, PUS7L, RBM26, EFCAB7, ULK4, RBM41, CCDC88A, MAP9, ZKSCAN7, RPL17P19, C2orf69, ZBTB41, RP11-271C24.3, ZNF101P2, DOCK7, RBM15, VDAC1P13, RP11-1023L17.1,
CPLANE1, EPC1, NAA16, RUFY2, NFXL1, ZSCAN20, LHX4, ANKRD26, TAS2R30, WRN, ASXL3, ZNF790, TAS2R19, CASP8AP2, CCDC14, WDR33, SMG1P6, PHIP, RBM39, STX17, EML6, ZNF616, GPR22, SPATA17, SF3B1,
GNPDA2, MMS22L, ARHGAP11B, TBC1D32, RP11-178C3.6, SRSF10, APC, ZNF605, NGLY1, THOC2, RAB28, FANCM, ZNF876P, GNRHR, SP3, CEPT1, DUTP7, DCAF16, PTCD3, ZNF772, DNM3, RP11-10L12.2, PTCD2, ZSCAN12, CCDC138

Transcription factor: LCORL (ligand dependent nuclear receptor corepressor like)
